# CESS

Organism: Homo sapiens
Source: Harmonizome dataset COSMIC Cell Line Gene Mutation Profiles
Set type: cell line
Association: gene-cell line associations by mutation of gene in cell line
Measurement: gene mutation by data aggregation

Genes (420):
AATF, ABCA2, ABCF3, ABCG1, ABI2, ABL2, ACACA, ACAD8, ACOT2, ADAM30, ADAM33, ADAMTS2, ADAMTSL2, ADCK1, ADGRL3, AFMID, AGTPBP1, AHNAK2, AKAP1, ALDH18A1, ANK3, ANKRD26, ANKRD30B, ANKRD36C, ANTXR1,
APC, AQP7, ARHGAP11A, ARHGAP28, ARHGAP5, ARHGEF10L, ARHGEF25, ARPP21, ASAH2, ASS1, ATF7IP2, ATG4C, ATP13A4, ATP2B4, ATP4A, AURKC, AXL, BAHCC1, BICDL2, C2, C2CD3, CALN1, CAMK2B, CAPN12, CCDC110,
CCDC138, CCDC142, CCDC18, CCDC180, CCDC77, CCDC80, CCDC88B, CCHCR1, CCNA2, CCSER2, CDH10, CDK5RAP2, CENPF, CGN, CHEK2, CHRD, CHRDL2, CHST8, CIMAP1A, CNGA2, CNOT1, CNOT12, COG5, COL22A1, COL6A2,
COL6A3, COL6A6, COL7A1, CPB2, CR1, CREB5, CSMD2, CUEDC1, CYP11A1, CYP17A1, D2HGDH, DCAF4, DDX11, DDX12P, DDX41, DENND5B, DGKZ, DHDH, DHTKD1, DIAPH1, DLGAP2, DMBT1, DMTN, DNAH2, DNAH5,
DNAH9, DOK5, DPPA4, DSP, DUSP7, DYNC2I1, DYNC2I2, ECT2L, EEF1A1, EFCAB8, EHMT1, EIF4G1, EPG5, EPHA8, ERBB3, ERF, ETV5, EVPL, EXOC3L4, FABP6, FAM120A, FAM169A, FAM184A, FAM193A, FAM81A,
FAM90A1, FAM90A20, FANCI, FBLN2, FBLN7, FBXL16, FBXW2, FDXACB1, FLNA, FREM2, FREM3, FRMPD2, FZD10, FZD2, GAL3ST2, GALT, GARIN3, GFPT2, GFRA2, GIT2, GK2, GLI3, GLP1R, GLUD2, GPR107,
GPR37L1, GRIK4, GRM3, GRM6, GSDMB, GSTK1, GTF2E1, GTF2F1, H2BC21, HADHA, HHATL, HKDC1, HOGA1, HRNR, HSF1, HTR4, HYDIN, ICAM1, ICAM3, IDH2, IFT43, IFT70A, IGSF10, IL1B, IL22RA1,
IQCJ-SCHIP1, IRGQ, ITGA5, KANK3, KCNIP4, KCTD10, KIF20B, KLB, KLHDC7A, KLHL13, KNDC1, KRT8P11, KRTAP10-4, KRTAP10-8, KRTAP4-6, KRTAP5-2, LAMA2, LEMD2, LIF, LILRB5, LMAN2, LPA, LPO, LRFN1, LRIG1,
LRP4, LRRC14B, LSP1, LST1, LY6G6C, LYVE1, MACF1, MAML1, MAP3K10, MAST4, MC3R, MCOLN1, MEGF10, MEI1, METTL13, MGAM, MINDY4, MMS22L, MOCS3, MORN1, MRPL16, MUC2, MUC4, MUC5AC, MUC5B,
MUC6, MYCBP2, MYCBPAP, MYH8, MYO18B, MYO3B, MYO7A, NAT10, NBEAL2, NBN, NCR3, NEB, NEFM, NEK10, NF1, NFAM1, NGLY1, NIF3L1, NLRP3, NNT, NOP14, NPHP3, NRCAM, NT5C1A, NUDCD3,
NUP155, NUP188, NUTM2F, OBSCN, OLFM4, OLFML2B, OPRPN, OR10AD1, OR52R1, OR5B12, OR6C75, OSCAR, OTOF, OTOG, OTUB2, PACS2, PANK4, PAQR8, PARP12, PARVA, PAXIP1, PCDHB18P, PCDHGA3, PCDHGA4, PCLO,
PDE7A, PDIA2, PDXK, PHRF1, PI4K2A, PIGL, PIK3CG, PIWIL4, PKD2L2, PLD1, PLEKHH3, PLXNB1, POFUT4, POLK, POMGNT1, POR, PPIG, PPP2R1A, PRCP, PRIM1, PRKAR2A, PRKCH, PRND, PSMG3, PTGR2,
PTPRB, PTPRD, PTPRS, PUM2, RAET1E, RANBP10, RASL11B, RBFOX2, RBM14, RBPJL, RECQL4, RGL1, RHBDL1, RIC8B, RLF, RNF103, RRP9, RUNX1T1, RYR2, RYR3, SCHIP1, SCNN1D, SCRN3, SCUBE2, SDCCAG8,
SEC14L3, SEC61A2, SGPP2, SHANK2, SLC12A2, SLC16A14, SLC22A2, SLC24A2, SLC25A21, SLC35A3, SLC7A4, SLFN12, SLIT2, SMC4, SMPD1, SNTG2, SOAT2, SON, SOX13, SPMAP2, SPTAN1, SRCAP, SRSF10, STAB1, STAB2,
STARD8, STK32C, SUGP1, SURF1, SUSD3, SYNE1, SYNE2, SYP, TAF1C, TAGAP, TASOR, TBC1D14, TDRD10, TENM4, TET3, THADA, THUMPD1, TIE1, TLL2, TMBIM6, TMEM201, TMPRSS15, TNS2, TOMM20L, TRIM16,
TRIM59, TRMT11, TRPA1, TSPYL4, TTLL6, TTN, TUBA1C, UBE3B, UNC79, USH2A, USP15, USP32, USP6, VN1R2, VPS13B, VPS13D, VSIG10, VWDE, WDFY3, WDR4, WDR62, WDR7, WDR97, WFIKKN2, WTIP,
YEATS2, YEATS4, YIPF7, YOD1, ZBED4, ZC3H14, ZFHX4, ZNF112, ZNF334, ZNF445, ZNF598, ZNF599, ZNF839, ZNF875, ZNF878, ZNF99, ZNFX1, ZSCAN5C, ZSWIM4, ZSWIM8
